# cpm

Organism: Homo sapiens
Source: Harmonizome dataset GeneRIF Biological Term Annotations
Set type: biological term
Association: gene-biological term associations from literature-supported statements describing functions of genes
Measurement: association by literature curation

carboxypeptidase M. The protein encoded by this gene is a membrane-bound arginine/lysine carboxypeptidase. Its expression is associated with monocyte to macrophage differentiation. This encoded protein contains hydrophobic regions at the amino and carboxy termini and has 6 potential asparagine-linked glycosylation sites. The active site residues of carboxypeptidases A and B are conserved in this protein. Three alternatively spliced transcript variants encoding the same protein have been described for this gene. [provided by RefSeq, Jul 2008] (NCBI Entrez Gene Database, 1368)

Genes (6):
AQP1, AQP4, BDKRB1, CPM, CXCL12, HSPA4
